microRNA set: positive regulation of luteinizing hormone secretion
Species: Mus musculus
Database: miEAA, miRPathDB GO Biological process mature

microRNAs (2):
mmu-miR-3074-1-3p, mmu-miR-875-5p
